Organism: Homo sapiens
Source: DISEASES (Jensen lab), knowledge channel; confidence from 1 to 5

Genes annotated directly (1):
- TTPA (alpha tocopherol transfer protein): confidence 5, MedlinePlus

Term: familial isolated deficiency of vitamin E
A vitamin metabolic disorder characterized by progressive spino-cerebellar ataxia, loss of proprioception, areflexia, and marked deficiency in vitamin E that has material basis in homozygous or compound heterozygous mutation in the TTPA gene on chromosome 8q12.
Identifier: DOID:0090028
Synonyms: ataxia and retinitis pigmentosa with isolated vitamin E deficiency; ataxia with isolated vitamin E deficiency; ataxia with vitamin E deficiency; AVED; familial isolated vitamin E deficiency; Friedreich ataxia phenotype with selective vitamin E deficiency
Parent terms: is a vitamin metabolic disorder; is a autosomal recessive cerebellar ataxia; is a Vitamin E Deficiency
